Aortic Aneurysm, Ruptured
Homo sapiens, Enrichr library DisGeNET

Set type: genes associated with a disease
Resource: https://www.disgenet.org

Genes (11):
- AOC3 (amine oxidase copper containing 3)
- FBN1 (fibrillin 1)
- RGS1 (regulator of G protein signaling 1)
- MMP2 (matrix metallopeptidase 2)
- ATP7A (ATPase copper transporting alpha)
- EFEMP2 (EGF-like fibulin extracellular matrix protein 2)
- SERPINE1 (serpin family E member 1)
- MMP9 (matrix metallopeptidase 9)
- KLF15 (KLF transcription factor 15)
- MMP8 (matrix metallopeptidase 8)
- VKORC1 (vitamin K epoxide reductase complex subunit 1)
